ITPA (Homo sapiens): relations recorded in curated interaction databases

ITPA interacts with AASDHPPT (BioGRID) [PMID 35831314]; ADAMTS4 (IntAct/BioGRID) [PMID 28514442, 33961781]; APEX1 (BioGRID) [PMID 28986522]; BPNT1 (BioGRID) [PMID 35831314]; CCL22 (IntAct/BioGRID) [PMID 28514442]; CCNF (BioGRID) [PMID 36114006]; CCR1 (BioGRID) [PMID 33961781]; CFTR (IntAct) [PMID 36012204]; CLPP (BioGRID) [PMID 32628020]; CST6 (BioGRID) [PMID 33961781]; DARS2 (BioGRID) [PMID 35831314]; DEFB136 (BioGRID) [PMID 33961781]; DNM1L (BioGRID) [PMID 35831314]; ECHS1 (BioGRID) [PMID 26344197]; EGFR (BioGRID) [PMID 24797263]; ENO1 (BioGRID) [PMID 22939629]; ENTPD7 (BioGRID) [PMID 33961781]; EXD2 (BioGRID) [PMID 32877691]; FAM3B (IntAct/BioGRID) [PMID 28514442, 33961781]; FERMT1 (IntAct/BioGRID) [PMID 28514442, 33961781]; FGB (IntAct/BioGRID) [PMID 28514442, 33961781]; FKBP1B (BioGRID) [PMID 26344197]; FKBP2 (BioGRID) [PMID 26344197]; GALE (BioGRID) [PMID 26344197]; GGCT (BioGRID) [PMID 26344197].
ITPA interacts with GLO1 (BioGRID) [PMID 22939629]; GRPEL1 (BioGRID) [PMID 26344197]; HHIPL1 (BioGRID) [PMID 33961781]; HNRNPA1 (BioGRID) [PMID 26344197]; HNRNPA2B1 (BioGRID) [PMID 26344197]; HNRNPA3 (BioGRID) [PMID 26344197]; HSPA9 (BioGRID) [PMID 26344197]; HSPB1 (BioGRID) [PMID 26344197]; HTR2C (IntAct/BioGRID) [PMID 28514442]; ILKAP (BioGRID) [PMID 35831314]; IMPA2 (BioGRID) [PMID 26344197]; KLK3 (BioGRID) [PMID 33961781]; LAMTOR5 (BioGRID) [PMID 33961781]; LIPK (BioGRID) [PMID 33961781]; LRRK2 (IntAct) [PMID 31046837]; MMP28 (BioGRID) [PMID 33961781]; MOB2 (BioGRID) [PMID 35831314]; MOV10 (BioGRID) [PMID 22658674]; NR3C1 (BioGRID) [PMID 31182584]; NSFL1C (BioGRID) [PMID 26344197]; NUP35 (BioGRID) [PMID 32344865]; NXF1 (BioGRID) [PMID 22658674]; OLA1 (BioGRID) [PMID 35831314]; P2RX5 (IntAct/BioGRID) [PMID 28514442]; PARK7 (BioGRID) [PMID 26344197].
ITPA interacts with PDCD6 (BioGRID) [PMID 26344197]; PDXK (BioGRID) [PMID 26344197]; PEDS1 (BioGRID) [PMID 26344197]; PEDS1-UBE2V1 (BioGRID) [PMID 26344197]; PGAM1 (BioGRID) [PMID 35831314]; PLEKHA4 (BioGRID) [PMID 31091453]; PPA1 (BioGRID) [PMID 26344197]; PPIH (BioGRID) [PMID 26344197]; PPM1L (BioGRID) [PMID 33961781]; PRKN (BioGRID) [PMID 35256949]; PSMG4 (BioGRID) [PMID 26344197]; QNG1 (BioGRID) [PMID 26344197]; RAB35 (BioGRID) [PMID 35831314]; RAD9B (BioGRID) [PMID 33961781]; RAF1 (BioGRID) [PMID 36244648]; RBM14 (BioGRID) [PMID 35831314]; RPS14P3 (BioGRID) [PMID 33961781]; SERPINB1 (BioGRID) [PMID 26344197]; SERPINB11 (IntAct/BioGRID) [PMID 26186194, 28514442]; SERPINB2 (BioGRID) [PMID 26344197]; SERPINB5 (BioGRID) [PMID 26344197]; SERPINB6 (BioGRID) [PMID 26344197]; SERPINB8 (BioGRID) [PMID 26344197]; SHMT1 (BioGRID) [PMID 26344197]; SHMT2 (BioGRID) [PMID 22658674].
ITPA interacts with SLURP1 (BioGRID) [PMID 33961781]; SSNA1 (BioGRID) [PMID 26344197]; STIP1 (BioGRID) [PMID 26344197]; TES (BioGRID) [PMID 26344197]; TKT (BioGRID) [PMID 26344197]; TNS2 (BioGRID) [PMID 33961781]; TOR1AIP2 (IntAct/BioGRID) [PMID 28514442]; TRIM67 (BioGRID) [PMID 36215168]; TSHR (IntAct/BioGRID) [PMID 26186194, 28514442, 33961781]; UBE2V1 (BioGRID) [PMID 26344197]; UBLCP1 (BioGRID) [PMID 35831314]; UMPS (BioGRID) [PMID 26344197]; USP14 (BioGRID) [PMID 30425250]; VPS4B (IntAct/BioGRID) [PMID 26186194, 28514442, 33961781]; WDR1 (BioGRID) [PMID 26344197]; WNT4 (IntAct/BioGRID) [PMID 26186194, 28514442, 33961781]; ZRANB1 (BioGRID) [PMID 35944360].